Gene set: MP_IMPAIRED_CONDITIONING_BEHAVIOR
Species: Mus musculus
Database: MSigDB 2026.2.Mm, Mammalian Phenotype Ontology
Description: impaired ability to change behavior in response to a reward or punishment each time an action is performed
Exact source: MP:0012317

Members (161):
Acss2, Adarb2, Adra1b, Ankfn1, Ap4e1, Arc, Arid1b, Arx, Atp1a3, Atrx, Auts2, Babam1, Bbs4, C1ql3, Cacna1b, Camk2b, Camk4, Carf, Cbarp, Cbx5, Ccdc88a, Cdc14b, Cdkl5, Chrm3, Chrna2,
Chrna4, Clptm1, Cnr1, Comt, Cpne6, Crbn, Crtc1, Ctnnb1, Ctsa, Dbn1, Dipk1c, Drd1, Drd2, Drd3, Efna3, Ehmt1, Eif4g1, Eif4h, Eps8l2, Esr2, Fgf13, Fmr1, Frrs1l, Ftsj1, Fuca1,
Fxyd6, Fzd3, G2e3, Gabbr2, Galr1, Galr2, Gatad2b, Git1, Gmppa, Gnpat, Gpr75, Gpr88, Gria1, Grin2a, Grn, Hmbox1, Homer1, Hspa4, Htr2c, Idnk, Insyn1, Itm2b, Itsn1, Kansl1, Kcnab2,
Kcnt1, Kdm5c, Kif17, Kif21b, Kif4, Klf9, Kmt2d, Ksr1, Lgals3, Lrrn4, Mapt, Matr3, Mecp2, Mmp9, Myt1l, Nacc1, Ncf1, Nexmif, Nlgn2, Nlgn3, Npr2, Nrep, Nrg3, Nrn1, Nsmf,
Omd, Oprm1, P2rx5, Pde10a, Pde4b, Pdyn, Pgap4, Pgbd5, Phf6, Phf8, Plat, Pogz, Pomc, Pomk, Ppp1r1b, Prkab1, Ptchd1, Ptma, Rab39b, Rasgrf1, Rgs4, Rnf19a, Rps23rg1, Scn1a, Septin14,
Shank3, Shisa7, Slc18a2, Slc25a18, Slc2a1, Slc6a1, Slc6a3, Slc6a8, Slitrk2, Sorbs2, Sowaha, Sp4, Src, Stx1a, Syngap1, Tacr1, Tamalin, Taok2, Tcf4, Tmem108, Tmem35a, Trpv1, Tspan7, Tubg1, Ube2a,
Ube3a, Ubl7, Uhrf2, Upf3b, Washc4, Wwc1, Ythdf1, Zdhhc5, Zfp804a, Zfyve27, Zic2
